Organism: Homo sapiens
Source: miEAA, miRWalk GO mature

microRNAs (15):
hsa-let-7b-5p, hsa-miR-124-3p, hsa-miR-135b-5p, hsa-miR-146a-5p, hsa-miR-183-5p, hsa-miR-186-5p, hsa-miR-192-5p, hsa-miR-204-5p, hsa-miR-215-5p, hsa-miR-25-3p, hsa-miR-26b-5p, hsa-miR-335-5p, hsa-miR-375-3p, hsa-miR-769-5p, hsa-miR-9-3p

microRNA set: GO0071305 cellular response to vitamin d
